Relations of Homo sapiens SPATA16 in curated interaction databases, through Pathway Commons

SPATA16 interacts with MYH9 (IntAct/BioGRID) [PMID 30021884].